# NADH pyrophosphatase activity

Organism: Homo sapiens
Source: Gene Ontology annotations
Aspect: molecular function
Evidence codes: EXP inferred from experiment; IBA biological aspect of ancestor; IDA direct assay; IEA electronic annotation; ISS sequence or structural similarity; TAS traceable author statement

Catalysis of the reaction: NADH + H2O = AMP + NMNH + 2 H+.

Genes annotated directly (6):
- NUDT6 (nudix hydrolase 6): enables, IDA PMID:37343711; IBA; IEA
- NUDT12 (nudix hydrolase 12): enables, IDA PMID:12790796; TAS; IBA; IEA
- SELENOO (selenoprotein O): enables, IDA PMID:42167142
- NUDT13 (nudix hydrolase 13): enables, ISS; IEA
- NUDT17 (nudix hydrolase 17): enables, IBA
- FLAD1 (flavin adenine dinucleotide synthetase 1): enables, EXP PMID:31351152; IEA

Identifier: GO:0035529
Synonyms: NADH diphosphatase activity; NADH pyrophosphohydrolase activity
Parent terms: is a dinucleotide phosphatase activity
